Organism: Homo sapiens
Source: ChEA3 tissue library, liver
Content: genes co-expressed with the factor in samples of this tissue

Co-expressed genes (300):
NANOG, ZNF793, RP11-307A17.2, RPS6KA5, CHST6, CHST12, AC073065.3, ZNF382, ZNF556, ZNF829, CRLF3, RP11-586D19.1, ZNF430, ZNF383, MORN3, RP11-648O15.1, DRAXIN, ZNF431, ZNF506, SAG, BCAS4, MAPKAPK5, ZNF766, ZNF8, ZNF726,
ZNF99, SLC35E3, ZBTB8B, ZNF554, IZUMO2, NPFFR1, WDR31, ZNF713, OR7D2, ZNF492, DISP2, ORC4, LRRC74B, LRRC57, SMAD2, HELB, MRPS17P1, KIR3DX1, SPC25, HAUS3, CTD-2521M24.4, ZNF891, RP5-1000K24.2, RNFT2, ZNF283,
TMEM236, C2orf81, DLEU1, CYP4F8, RP11-124D2.7, ZNF200, IZUMO1, ZNF257, ZNF714, ZNF708, ADGRD2, TCF23, ZNF347, FAM227A, ZNF724, ZNF440, DMC1, TERB1, ZNF850, ACOT11, C4orf36, SLC9A4, GSG1, MCF2L2, SMG1P5,
RP11-153M7.3, RP11-169L17.3, AC010287.1, TSPAN10, HINFP, SLC24A4, KPNA5, DDX50P1, NOS1, SIDT1, HTN1, ELOCP33, RP11-10O17.1, RP11-229P13.2, ZBTB25, XRCC2, KCNA7, ZNF426, TBC1D8B, LINC02210, ASTN2, MOBP, PDZD7, PPP5D1P, GMEB1,
CYB5R5, CACNG8, RPS20P22, ZC3H12D, TAF8, ZNF250, ZNF43, MMS22L, ODF2L, ZNF273, ATP9B, ZNF519, AFG2A, NIBAN3, PSPN, CCDC122, RP11-617J18.1, RAD51D, WDPCP, ATP1A4, ZNF620, METTL2B, TOGARAM2, P2RX5-TAX1BP3, ACBD7,
ZBTB8A, CEP135, ZNF26, OPHN1, MIPOL1, SLC52A1, AC009967.3, CIMIP5, AC004813.1, LA16C-431H6.6, RP11-390M11.1, FAM241A, ZNF169, PABIR3, TRMT2B, MTRFR, ZNF716, TCEANC2, MGAT4C, ZNF490, AL049794.1, ZNF567, SANBR, CYSLTR1, RBM22P2,
RP11-402K9.1, FAM221A, AC017081.1, AC017081.3, ZNF774, SHISA9, RP11-58E21.1, CFAP251, ZNF551, ZNF439, ASB18, CDKAL1, ATAD5, AP4S1, CFAP97D1, SLC36A2, AC111200.2, KLHL33, GABPB2, CENPL, MTND4P30, DFFB, OPRD1, FSIP2, RASEF,
PCSK7, ZNF321P, TMEM212, RPAP2, RP5-961K14.2, EYS, RP11-2I17.1, CRACR2A, ATP6V0A2, GSTO2, ATCAY, GUSBP3, MRE11, ASB3, MDS2, GK5, NEDD4, AC005176.2, GINS4, EIF4E, ABRAXAS1, CSPG4P12, AC110926.4, ANKRD36, PARP15,
WDR17, AC010240.2, ZNF595, MTCO1P25, ZNF665, AC013474.4, HSP90AB7P, AC074019.2, PNLIPRP1, CYB5R4, RP11-44D5.1, GRAMD4P3, MCTP2, POU5F1B, RP11-111M22.2, ZNF91, ADCY2, KIAA2012, SFT2D2, ZNF552, ZNF681, MRPL42, ZNF791, AC007040.11, NEK5,
CTD-2026D20.3, NOL9, CCDC157, ZC3H11D, RP11-809N15.3, NOS2P3, EFCAB11, NOPCHAP1, HMGB1P39, PCDH11X, METTL8, ZNF544, SMG1P4, LDHAL6CP, ZNF562, PCDHA9, STK4, ANKRD44, CFAP92, ATG10, PACRGL, ANKRD36C, ZNF675, NOTO, MDM4,
ZIK1P1, RNF222, SRGAP3, DOCK8-AS1, FTO, TMEM182, POLR2J3, AL023806.1, AP006285.1, AP006285.2, TRMT10B, GYG2P1, ZNF445, COA1, PIAS2, HAP1, PCDHA4, CFAP54, ZNF396, ZNF765, DUSP28, MORC4, ZNF527, SLC14A2, ZNF814,
NMNAT1, SCN3B, LRRD1, MEIOC, SLFN12L, CTRC, TMEM45A, CTB-134H23.3, ZNF543, GUSBP5, AGO3, RP11-15G8.1, SLC60A2, ARL17B, ZNF85, SSBP2, ZIM3, AC016712.1, ARID2, OLA1P3, INGX, ZBTB3, SLC19A4P, TLCD3B, GABPB1

Transcription factor: ZNF101 (zinc finger protein 101)
